glycogen storage disease III
Xenopus tropicalis, Alliance of Genome Resources disease annotations

A glycogen storage disease that is characterized by an accumulation of abnormal glycogen with short outer chains and that has material basis in homozygous or compound heterozygous mutation in the AGL gene, which encodes the glycogen debrancher enzyme, on chromosome 1p21.

Identifier: DOID:2748
Synonyms: amylo-1,6-glucosidase deficiencies; Amylo 1,6 Glucosidase Deficiency; Cori's Disease; Cori Disease; Coris Disease; Debrancher deficiencies
Parent terms: is a autosomal recessive disease; is a glycogen storage disease
Evidence codes: IEA electronic annotation

Associated genes (1):
- agl (amylo-alpha-1,6-glucosidase and 4-alpha-glucanotransferase): implicated via orthology, IEA based on AGL (Hsa); IEA based on AGL (Hsa), Agl (Mmu)
